Proliferating cells, Small intestine
Mus musculus, singleCellBase

Papers: Single-Cell Analysis Reveals Regional Reprogramming During Adaptation to Massive Small Bowel Resection in Mice
Tissue: Small intestine

Markers, PMID 31195149 (1):
- Mki67)
